Organism: Homo sapiens
Source: Harmonizome dataset COMPARTMENTS Curated Protein Localization Evidence Scores
Set type: cellular component
Association: protein-cellular component associations by integrating evidence from manual literature curation
Measurement: association by literature curation

Genes (35):
PLCD3, RAB21, FSD1, RACGAP1, ECT2, PLEKHG6, PITPNM1, RAB11A, RAB11B, RDX, RAB11FIP3, RAB11FIP4, MYH10, PPP1CC, MYH9, PKN2, PKN1, PLK4, RALA, ZFYVE19, STAMBP, ITGB1, RHOC, RHOB, MASTL,
SSH1, NDE1, MYLK, CEP55, MEN1, SEPTIN12, OR2A4, SPIRE2, NF2, PSTPIP1

Gene list: cleavage furrow
In animal cells, the first sign of cleavage, or cytokinesis, is the appearance of a shallow groove in the cell surface near the old metaphase plate. A contractile ring containing actin and myosin is located just inside the plasma membrane at the location of the furrow. Ring contraction is associated with centripetal growth of the membrane that deepens the cleavage furrow and divides the cytoplasm of the two daughter cells. While the term 'cleavage furrow' was initially associated with animal cells, such a structure occurs in many other types of cells, including unicellular protists. (Gene Ontology, GO_0032154)
